Organism: Homo sapiens
Source: Harmonizome dataset Sanger Dependency Map Cancer Cell Line Proteomics
Set type: cell line
Association: gene-cell line associations by differential expression of genes across cell lines
Measurement: protein expression by mass spectrometry

Higher abundance (99):
- DLGAP5 (DLG associated protein 5)
- NGDN (neuroguidin)
- FAM193B (family with sequence similarity 193 member B)
- COX19 (cytochrome c oxidase assembly factor COX19)
- NOC3L (NOC3 like DNA replication regulator)
- SLC25A24 (solute carrier family 25 member 24)
- CPOX (coproporphyrinogen oxidase)
- NNT (nicotinamide nucleotide transhydrogenase)
- VDAC1 (voltage dependent anion channel 1)
- NT5E (5'-nucleotidase ecto)
- RALYL (RALY RNA binding protein like)
- LOC105373349 (uncharacterized LOC105373349)
- LYAR (Ly1 antibody reactive)
- USP15 (ubiquitin specific peptidase 15)
- IFT122 (intraflagellar transport 122)
- DHRS2 (dehydrogenase/reductase 2)
- SLC12A9 (solute carrier family 12 member 9)
- PPIF (peptidylprolyl isomerase F)
- UQCC2 (ubiquinol-cytochrome c reductase complex assembly factor 2)
- ATAD3A (ATPase family AAA domain containing 3A)
- TOMM20 (translocase of outer mitochondrial membrane 20)
- SLC30A1 (solute carrier family 30 member 1)
- ASPH (aspartate beta-hydroxylase)
- CTSA (cathepsin A)
- GSTK1 (glutathione S-transferase kappa 1)
- NUDT16 (nudix hydrolase 16)
- CD58 (CD58 molecule)
- ARMC10 (armadillo repeat containing 10)
- NME6 (NME/NM23 nucleoside diphosphate kinase 6)
- TIMELESS (timeless circadian regulator)
- CALU (calumenin)
- OGFOD1 (2-oxoglutarate and iron dependent oxygenase domain containing 1)
- ZFTRAF1 (zinc finger TRAF-type and ring finger containing 1)
- PITRM1 (pitrilysin metallopeptidase 1)
- SOD2 (superoxide dismutase 2)
- CAMSAP2 (calmodulin regulated spectrin associated protein family member 2)
- APMAP (adipocyte plasma membrane associated protein)
- PRDX3 (peroxiredoxin 3)
- SSBP1 (single stranded DNA binding protein 1)
- MRPL49 (mitochondrial ribosomal protein L49)
- MRPS33 (mitochondrial ribosomal protein S33)
- MCAM (melanoma cell adhesion molecule)
- LOC105378547
- AGK (acylglycerol kinase)
- ATAD3B (ATPase family AAA domain containing 3B)
- VCAM1 (vascular cell adhesion molecule 1)
- CKAP2 (cytoskeleton associated protein 2)
- NYX (nyctalopin)
- IMMT (inner membrane mitochondrial protein)
- NHERF2 (NHERF family PDZ scaffold protein 2)
- STAT5B (signal transducer and activator of transcription 5B)
- EFHD1 (EF-hand domain family member D1)
- ITGB1 (integrin subunit beta 1)
- EFL1 (elongation factor like GTPase 1)
- ALPG (alkaline phosphatase, germ cell)
- MRPL55 (mitochondrial ribosomal protein L55)
- DDX50 (DExD-box helicase 50)
- MDH2 (malate dehydrogenase 2)
- ARL6IP5 (ARF like GTPase 6 interacting protein 5)
- GADD45GIP1 (GADD45G interacting protein 1)
- RRAS (RAS related)
- HOXB1 (homeobox B1)
- ECE1 (endothelin converting enzyme 1)
- ABCB10 (ATP binding cassette subfamily B member 10)
- CRAT (carnitine O-acetyltransferase)
- NEDD4L (NEDD4 like E3 ubiquitin protein ligase)
- ADGRE5 (adhesion G protein-coupled receptor E5)
- RALA (RAS like proto-oncogene A)
- GLB1 (galactosidase beta 1)
- MBOAT7 (membrane bound acylglycerophosphatidylinositol O-acyltransferase MBOAT7)
- CD99 (CD99 molecule (Xg blood group))
- MXRA7 (matrix remodeling associated 7)
- HOXA10 (homeobox A10)
- DLD (dihydrolipoamide dehydrogenase)
- MRPL23 (mitochondrial ribosomal protein L23)
- DHRS9 (dehydrogenase/reductase 9)
- CARS2 (cysteinyl-tRNA synthetase 2, mitochondrial)
- PDHB (pyruvate dehydrogenase E1 subunit beta)
- CDCP1 (CUB domain containing protein 1)
- GATM (glycine amidinotransferase)
- YRDC (yrdC N6-threonylcarbamoyltransferase domain containing)
- WAPL (WAPL cohesin release factor)
- RALY (RALY heterogeneous nuclear ribonucleoprotein)
- PDHA1 (pyruvate dehydrogenase E1 subunit alpha 1)
- ANK2 (ankyrin 2)
- MSRB2 (methionine sulfoxide reductase B2)
- TXNL4A (thioredoxin like 4A)
- CHCHD3 (coiled-coil-helix-coiled-coil-helix domain containing 3)
- PDP1 (pyruvate dehydrogenase phosphatase catalytic subunit 1)
- PDIA4 (protein disulfide isomerase family A member 4)
- NRP1 (neuropilin 1)
- ACOT9 (acyl-CoA thioesterase 9)
- CXorf38 (chromosome X open reading frame 38)
- CACUL1 (CDK2 associated cullin domain 1)
- LOC100129636
- TUSC2 (tumor suppressor 2, mitochondrial calcium regulator)
- NFS1 (NFS1 cysteine desulfurase)
- MSL3B (MSL complex subunit 3B)
- PTRH1 (peptidyl-tRNA hydrolase 1 homolog)

Lower abundance (99):
- SNX1 (sorting nexin 1)
- SCAF8 (SR-related CTD associated factor 8)
- RPL10 (ribosomal protein L10)
- KCMF1 (potassium channel modulatory factor 1)
- RPS15 (ribosomal protein S15)
- GEMIN5 (gem nuclear organelle associated protein 5)
- UCK2 (uridine-cytidine kinase 2)
- KIF2C (kinesin family member 2C)
- ARFGAP2 (ARF GTPase activating protein 2)
- SMC2 (structural maintenance of chromosomes 2)
- RPS2 (ribosomal protein S2)
- CTPS1 (CTP synthase 1)
- TXNDC9 (thioredoxin domain containing 9)
- MIX23 (mitochondrial matrix import factor 23)
- GTF3C5 (general transcription factor IIIC subunit 5)
- EXOC5 (exocyst complex component 5)
- TSLIG3B (tRNA splicing ligase complex subunit 3B)
- HSP90AB4P (heat shock protein 90 alpha family class B member 4, pseudogene)
- HEBP2 (heme binding protein 2)
- ZNF609 (zinc finger protein 609)
- CCDC33 (coiled-coil domain containing 33)
- PSMD10 (proteasome 26S subunit, non-ATPase 10)
- ALKBH5 (alkB homolog 5, RNA demethylase)
- C11orf16 (chromosome 11 open reading frame 16)
- SNRNP27 (small nuclear ribonucleoprotein U4/U6.U5 subunit 27)
- UBE2H (ubiquitin conjugating enzyme E2 H)
- CHTF8 (chromosome transmission fidelity factor 8)
- BRD1 (bromodomain containing 1)
- EIF3M (eukaryotic translation initiation factor 3 subunit M)
- MGAT3 (beta-1,4-mannosyl-glycoprotein 4-beta-N-acetylglucosaminyltransferase)
- RPL14 (ribosomal protein L14)
- RXRB (retinoid X receptor beta)
- DDX6 (DEAD-box helicase 6)
- UBAP2L (ubiquitin associated protein 2 like)
- UBQLN2 (ubiquilin 2)
- GOLGA1 (golgin A1)
- CLUH (CLUH binding protein of NUMT mRNA)
- USP7 (ubiquitin specific peptidase 7)
- TBC1D17 (TBC1 domain family member 17)
- MED15 (mediator complex subunit 15)
- AIMP2 (aminoacyl tRNA synthetase complex interacting multifunctional protein 2)
- PCM1 (pericentriolar material 1)
- ATXN7L3B (ataxin 7 like 3B)
- NCOR2 (nuclear receptor corepressor 2)
- PFKL (phosphofructokinase, liver type)
- TEX14 (testis expressed 14, intercellular bridge forming factor)
- FTO (FTO alpha-ketoglutarate dependent dioxygenase)
- CAPRIN1 (cell cycle associated protein 1)
- LAD1 (ladinin 1)
- KIDINS220 (kinase D interacting substrate 220)
- MAPRE2 (microtubule associated protein RP/EB family member 2)
- XPNPEP1 (X-prolyl aminopeptidase 1)
- RPL23 (ribosomal protein L23)
- YTHDF1 (YTH N6-methyladenosine RNA binding protein F1)
- JMJD6 (jumonji domain containing 6, arginine demethylase and lysine hydroxylase)
- XPOT (exportin for tRNA)
- ITSN1 (intersectin 1)
- ARFGAP3 (ARF GTPase activating protein 3)
- ACYP1 (acylphosphatase 1)
- MYO15A (myosin XVA)
- VPS36 (vacuolar protein sorting 36 homolog)
- RABGGTA (Rab geranylgeranyltransferase subunit alpha)
- CLINT1 (clathrin interactor 1)
- ZNF316 (zinc finger protein 316)
- PLEKHA2 (pleckstrin homology domain containing A2)
- RABGGTB (Rab geranylgeranyltransferase subunit beta)
- CBX4 (chromobox 4)
- ACAT2 (acetyl-CoA acetyltransferase 2)
- FAM91A1 (family with sequence similarity 91 member A1)
- AFG2A (AAA ATPase AFG2A)
- PTPN23 (protein tyrosine phosphatase non-receptor type 23)
- C19orf53 (chromosome 19 open reading frame 53)
- IPO8 (importin 8)
- RPL18A (ribosomal protein L18a)
- KRI1 (KRI1 homolog)
- PSEN1 (presenilin 1)
- ABCF1 (ATP binding cassette subfamily F member 1)
- DDA1 (DET1 and DDB1 associated 1)
- NELFA (negative elongation factor complex member A)
- APOD (apolipoprotein D)
- EIF4A1 (eukaryotic translation initiation factor 4A1)
- MOV10 (Mov10 RNA helicase)
- TSPYL1 (TSPY like 1)
- RPS11 (ribosomal protein S11)
- ZC3HAV1L (ZC3HAV1 like)
- DOHH (deoxyhypusine hydroxylase)
- RAB28P1 (RAB28, member RAS oncogene family pseudogene 1)
- KIF18A (kinesin family member 18A)
- COPS5 (COP9 signalosome subunit 5)
- TTYH2 (tweety family member 2)
- BLOC1S1 (biogenesis of lysosomal organelles complex 1 subunit 1)
- DYNLL1 (dynein light chain LC8-type 1)
- MRFAP1 (Morf4 family associated protein 1)
- RPL38 (ribosomal protein L38)
- PEX5 (peroxisomal biogenesis factor 5)
- RPS5 (ribosomal protein S5)
- GOPC (golgi associated PDZ and coiled-coil motif containing)
- DNAJA2 (DnaJ heat shock protein family (Hsp40) member A2)
- RNASEL (ribonuclease L)

Gene set: HOP-92
cell line derived from Non-Small Cell Lung Carcinoma Unknown (Cell Model Passports, SIDM00134)
Link: https://cellmodelpassports.sanger.ac.uk/passports/SIDM00134
